# combined L1-L3 nerve

Organism: Drosophila melanogaster
Source: FlyBase phenotype annotations (phenotypic class, or the anatomical structure affected)

Nerve bundle running through the radial vein of the wing, parallel to the costal nerve of the proximal wing margin (Murray et al., 1984). It feeds into the anterior dorsal mesothoracic nerve proximally and splits into the marginal (L1) and L3 nerves distally (Murray et al., 1984).

Genes whose perturbation gives this phenotype (1):
- alphaCOP (Coat Protein (coatomer) alpha): αCOP<2750> (adult stage, somatic clone) PMID:37498742

Identifier: FBbt:00049637
Parent terms: is a wing nerve; part of radial vein
